Gene list: CD8+ T Cell Lung Human
Species: Homo sapiens
Database: Enrichr library CellMarker 2024
Set type: marker genes of a cell type
Resource: http://bio-bigdata.hrbmu.edu.cn/CellMarker/

Genes (32):
AMIGO1, AQP3, ATP8B2, BEX5, CCL5, CD3D, CD3E, CD4, CD69, CD8A, CD8B, CXCR6, DVL3, EPHX2, FASLG, GPRASP1, GZMA, GZMK, HEMGN, IL7R, ITGA1, ITGAE, JAML, LRRN3, MGP,
NR3C2, PPP1R13B, SMAGP, STRN4, TCEA3, TIRAP, ZNF540
